Organism: Homo sapiens
Source: Enrichr library BioPlex 2017
Set type: proteins that physically interact with the named protein or belong to its complex
Resource: http://bioplex.hms.harvard.edu/

Genes (10):
- BTBD1 (BTB domain containing 1)
- FKBP7 (FKBP prolyl isomerase 7)
- PTPRF (protein tyrosine phosphatase receptor type F)
- GRN (granulin precursor)
- CRTAC1 (cartilage acidic protein 1)
- WDR91 (WD repeat domain 91)
- EMC4 (ER membrane protein complex subunit 4)
- EIF1AX (eukaryotic translation initiation factor 1A X-linked)
- WDR81 (WD repeat domain 81)
- PDIA5 (protein disulfide isomerase family A member 5)

Gene set: WFDC2
